terminal bulb morphology variant
Caenorhabditis elegans, WormBase phenotype annotations

Animals exhibit variations in the structure or organization of the posterior region of the pharynx compared to control.

Identifier: WBPhenotype:0001525
Parent terms: is a pharyngeal morphology variant

Genes whose perturbation gives this phenotype (5):
- ceh-51 (Homeobox protein ceh-51): (allele) WBPaper00034727
- emb-4 (AAA_12 domain-containing protein;DNA2/NAM7 helicase-like C-terminal domain-containing protein;Intron-binding protein aquarius): (allele) WBPaper00034727
- pha-2 (Homeobox protein HEX homolog pha-2): (allele) WBPaper00001709
- phm-2 (Pharyngeal muscle protein 2): (allele) WB:WBVar00000028
- tbx-35 (T-box transcription factor tbx-35): (allele) WBPaper00034727
